Organism: Pseudomonas aeruginosa PAO1
Source: Gene Ontology annotations
Aspect: molecular function
Evidence codes: IEA electronic annotation

Genes annotated directly (1):
- gpsA: enables, IEA

GO term: glycerol-3-phosphate dehydrogenase (NADP+) activity
NADP+ + sn-glycerol 3-phosphate = dihydroxyacetone phosphate + H+ + NADPH.
Identifier: GO:0141153
Synonyms: glycerol phosphate dehydrogenase (nicotinamide adenine dinucleotide phosphate) activity; glycerol-3-phosphate dehydrogenase [NADP+] activity; L-glycerol-3-phosphate:NADP oxidoreductase activity
Parent terms: is a glycerol-3-phosphate dehydrogenase [NAD(P)+] activity
